RPL23AP64 (Homo sapiens): relations recorded in curated interaction databases

RPL23AP64 interacts with XIRP2 (BioGRID) [PMID 33961781].